15500010-table3
Homo sapiens, Harmonizome dataset GeneSigDB Published Gene Signatures

Study: PMID:15500010
Link: http://genesigdb.org/genesigdb/signaturedetail.jsp?signatureId=15500010-table3
Set type: PubMedID
Association: gene-PubMedID associations by PubMedID of publication reporting gene signature
Measurement: association by data aggregation

Genes (8):
FCGRT, HLA-DRA, HLA-DPB1, CD74, HLA-DQB1, MST1, AIF1, VIM
